# fenoldopam

Organism: Homo sapiens
Source: DSigDB
Evidence: ChEMBL activity

Targets (4):
- EHMT2 (euchromatic histone lysine methyltransferase 2): Potency 5323.3 nM
- DRD1 (dopamine receptor D1): Potency 50.1 nM
- CBX1 (chromobox 1): Potency 6.7 nM
- RECQL (RecQ like helicase): Potency 31622.8 nM
